Relations of Homo sapiens LKAAEAR1 in curated interaction databases, through Pathway Commons

LKAAEAR1 interacts with KRT27 (IntAct/BioGRID) [PMID 32296183].